# autosomal dominant thrombophilia due to protein S deficiency

Organism: Rattus norvegicus
Source: Alliance of Genome Resources disease annotations
Evidence codes: IEA electronic annotation

A protein S deficiency characterized by reduced serum protein S levels and recurrent venous thrombosis that has material basis in heterozygous mutation in the PROS1 gene on chromosome 3q11.1.

Associated genes (1):
- Pros1 (protein S): implicated via orthology, IEA based on PROS1 (Hsa)

Identifier: DOID:0111900
Synonyms: hereditary thrombophilia due to protein S deficiency, autosomal dominant; THPH5
Parent terms: is a autosomal dominant disease; is a protein S deficiency
